Organism: Sus scrofa
Source: Gene Ontology annotations
Aspect: molecular function
Evidence codes: IBA biological aspect of ancestor; IEA electronic annotation

Genes annotated directly (3):
- PANK2: enables, IEA; IBA
- PANK3: enables, IEA; IBA
- PANK1: enables, IEA

Shown not to apply (1):
- PANK4: enables, IBA

GO term: pantothenate kinase activity
Catalysis of the reaction: ATP + pantothenate = ADP + D-4'-phosphopantothenate.
Identifier: GO:0004594
Parent terms: is a kinase activity; is a phosphotransferase activity, alcohol group as acceptor
